# integral component of endoplasmic reticulum membrane

Organism: Homo sapiens
Source: Harmonizome dataset GO Cellular Component Annotations 2015
Set type: cellular component

The component of the endoplasmic reticulum membrane consisting of gene products and protein complexes that have some part that penetrates at least one leaflet of the membrane bilayer. This component includes gene products that are buried in the bilayer with no exposure outside the bilayer. (Gene Ontology, GO_0030176)

Genes (93):
ABCB9 ACER3 AMFR ANKLE2 ATF6 ATF6B BCAP31 BFAR BNIP1 BSCL2 CALR CANX CD74 CLN3 DCSTAMP DERL1 DERL2 DERL3 DGAT2 DHRS9 DOLK DOLPP1 DPAGT1 DPM2 DPM3
EDEM1 EIF2AK3 ELOVL1 ELOVL4 ELOVL6 EMC6 ERN1 ESYT1 EXT1 FITM1 FITM2 FKBP8 G6PC1 G6PC2 G6PC3 HLA-DPA1 HLA-DPB1 HLA-DQA2 HLA-DQB1 HLA-DQB2 HLA-DRA HLA-DRB1 HLA-DRB3 HLA-DRB4 HLA-DRB5
HLA-E HLA-F HLA-G HM13 HSPA5 IRAG2 LRIT1 MARCHF6 MBOAT4 PIGK PIGT PIGU PKD2 PORCN RHBDD1 RRBP1 RTN1 RTN2 RTN4 SACM1L SAMD8 SARAF SEC61A1 SELENOS SGPL1
SLC27A2 SLC27A5 SPCS1 SPPL2A SPPL2B SPPL2C SPPL3 SSR3 STIM1 TAP1 TAP2 TAPBP TBL2 TECR TEX261 UBXN8 UPK2 WFS1

Link: http://amigo.geneontology.org/amigo/term/GO:0030176
